Organism: Saccharomyces cerevisiae S288C
Source: Gene Ontology annotations
Aspect: molecular function
Evidence codes: IBA biological aspect of ancestor; IC inferred by curator; IDA direct assay; IEA electronic annotation; IMP mutant phenotype

Genes annotated directly (17):
- TIM11 (F1F0 ATP synthase subunit e): contributes to, IDA PMID:20691145
- ATP4 (F1F0 ATP synthase subunit 4): contributes to, IDA PMID:20691145; IBA
- ATP5 (F1F0 ATP synthase subunit 5): contributes to, IDA PMID:20691145; IMP PMID:7866306; IBA | enables, IEA
- ATP1 (F1F0 ATP synthase subunit alpha): contributes to, IMP PMID:1827117; IDA PMID:20691145; IMP PMID:2876995; IBA | enables, IEA
- ATP8 (F1F0 ATP synthase subunit 8): contributes to, IDA PMID:20691145; IMP PMID:8662204; IBA
- ATP15 (F1F0 ATP synthase subunit epsilon): contributes to, IDA PMID:20691145; IMP PMID:8416924; IBA | enables, IEA
- ATP7 (F1F0 ATP synthase subunit d): contributes to, IMP PMID:1832157; IDA PMID:20691145; IBA
- ATP20 (F1F0 ATP synthase subunit g): contributes to, IDA PMID:20691145; IBA
- ATP17 (F1F0 ATP synthase subunit f): contributes to, IDA PMID:20691145; IMP PMID:9288937; IBA
- ATP19 (F1F0 ATP synthase subunit k): contributes to, IC PMID:9857174
- ATP3 (F1F0 ATP synthase subunit gamma): contributes to, IDA PMID:20691145; IBA | enables, IEA
- ATP18 (F1F0 ATP synthase subunit i): contributes to, IDA PMID:20691145; IMP PMID:9867807; IBA
- ATP16 (F1F0 ATP synthase subunit delta): contributes to, IDA PMID:20691145; IMP PMID:8026496; IBA | enables, IEA
- ATP2 (F1F0 ATP synthase subunit beta): contributes to, IDA PMID:20691145; IMP PMID:6225776; IBA | enables, IEA
- ATP14 (F1F0 ATP synthase subunit h): contributes to, IDA PMID:20691145; IMP PMID:8702761; IBA
- OLI1 (F0 ATP synthase subunit c): contributes to, IDA PMID:20691145
- ATP6 (F1F0 ATP synthase subunit a): contributes to, IMP PMID:17940284; IDA PMID:20691145; IMP PMID:6251866; IBA

Complexes and other annotated entities (1):
- Mitochondrial proton-transporting ATP synthase complex: enables, IDA PMID:20691145

GO term: proton-transporting ATP synthase activity, rotational mechanism
Enables the synthesis of ATP from ADP and phosphate by the transfer of protons from one side of a membrane to the other by a rotational mechanism driven by a gradient according to the reaction: ADP + phosphate + 5 H+(out) => ATP + H2O + 4 H+(in).
Identifier: GO:0046933
Synonyms: hydrogen ion transporting ATP synthase activity, rotational mechanism
Parent terms: is a proton channel activity; is a ligase activity
